Phenotype: decreased circulating alanine level
Species: Mus musculus
Database: Mouse Genome Informatics, Mammalian Phenotype annotations of single-gene genotypes
Description: reduction in the amount per unit of blood of alanine, an alpha-amino acid that consists of propionic acid bearing an amino substituent at position 2
Identifier: MP:0030674
Synonyms: hypoalaninaemia; hypoalaninemia; reduced circulating alanine level
Parent terms: is a decreased circulating amino acid level; is a abnormal circulating alanine level; is a decreased alanine level

Genes whose perturbation gives this phenotype (5):
- Bckdhb (branched chain ketoacid dehydrogenase E1, beta polypeptide): Bckdhb<em1(IMPC)J>/Bckdhb<em1(IMPC)J> PMID:36880392
- Slc38a3 (solute carrier family 38, member 3): Slc38a3<m1Ingm>/Slc38a3<m1Ingm> PMID:26490457
- Slc43a2 (solute carrier family 43, member 2): Slc43a2<Gt(258C1)Cmhd>/Slc43a2<Gt(258C1)Cmhd> PMID:25480797
- Pdk4 (pyruvate dehydrogenase kinase, isoenzyme 4): Pdk4<tm1Rhar>/Pdk4<tm1Rhar> PMID:16606348
- Dbt (dihydrolipoamide branched chain transacylase E2): Dbt<tm1Geh>/Dbt<tm1Geh> PMID:16579849
